meiotic strand invasion involved in reciprocal meiotic recombination
Bos taurus, Gene Ontology annotations

The cell cycle process in which double strand breaks are formed and repaired through a double Holliday junction intermediate resulting in meiotic recombination. Meiotic recombination is the cell cycle process in which double strand breaks are formed and repaired through a double Holliday junction intermediate.

Identifier: GO:0010774
Parent terms: is a meiotic strand invasion; part of reciprocal meiotic recombination
Aspect: biological process
Evidence codes: IBA biological aspect of ancestor

Genes annotated directly (1):
- PSMC3IP (PSMC3 interacting protein): involved in, IBA
